COMMD3
Homo sapiens, miEAA, miRTarBase mature

microRNAs (4):
- hsa-miR-651-3p
- hsa-miR-26b-5p
- hsa-miR-10a-3p
- hsa-miR-627-3p
